Disease: hereditary spastic paraplegia 89
Species: Danio rerio
Database: Alliance of Genome Resources disease annotations
Description: A hereditary spastic paraplegia characterized by infantile or early childhood onset of lower limb spasticity that has material basis in homozygous mutation in the AMFR gene on chromosome 16q13.
Identifier: DOID:0070458
Synonyms: autosomal recessive spastic paraplegia 89; SPG89
Parent terms: is a autosomal recessive disease; is a hereditary spastic paraplegia
Evidence codes: IEA electronic annotation

Associated genes (2):
- amfra (autocrine motility factor receptor a): implicated via orthology, IEA based on AMFR (Hsa)
- amfrb (autocrine motility factor receptor b): implicated via orthology, IEA based on AMFR (Hsa)
